Disease: thyrotoxicosis
Species: Drosophila melanogaster
Database: Alliance of Genome Resources disease annotations
Description: A thyroid gland disease that is characterized by excess thyroid hormone.
Identifier: DOID:7997
Synonyms: thyrotoxicoses
Parent terms: is a hyperthyroidism
Evidence codes: IEA electronic annotation

Associated genes (1):
- mt:Cyt-b (mitochondrial Cytochrome b): marker via orthology, IEA based on Mt-cyb (Rno)
